# threonine synthase activity

Organism: Bos taurus
Source: Gene Ontology annotations
Aspect: molecular function
Evidence codes: IBA biological aspect of ancestor

Catalysis of the reaction: O-phospho-L-homoserine + H2O = L-threonine + phosphate.

Shown not to apply (1):
- THNSL2 (threonine synthase like 2): enables, IBA

Identifier: GO:0004795
Parent terms: is a carbon-oxygen lyase activity, acting on phosphates
